# PMC5774508 F5

Organism: Homo sapiens
Source: Enrichr library PFOCR Pathways 2023
Set type: genes read from a pathway figure of a published paper
Resource: https://pfocr.wikipathways.org/

Genes (26):
- ATM (ATM serine/threonine kinase)
- BCR (BCR activator of RhoGEF and GTPase)
- BLNK (B cell linker)
- CD14 (CD14 molecule)
- CD40 (CD40 molecule)
- CNTF (ciliary neurotrophic factor)
- EGF (epidermal growth factor)
- LAT (linker for activation of T cells)
- LBP (lipopolysaccharide binding protein)
- LCK (LCK proto-oncogene, Src family tyrosine kinase)
- LTA (lymphotoxin alpha)
- LTB (lymphotoxin beta)
- LYN (LYN proto-oncogene, Src family tyrosine kinase)
- MALT1 (MALT1 paracaspase)
- NFIB (nuclear factor I B)
- NGF (nerve growth factor)
- PARP1 (poly(ADP-ribose) polymerase 1)
- RELB (RELB proto-oncogene, NF-kB subunit)
- SYK (spleen associated tyrosine kinase)
- TIRAP (TIR domain containing adaptor protein)
- TNF (tumor necrosis factor)
- TRADD (TNFRSF1A associated via death domain)
- TRAF2 (TNF receptor associated factor 2)
- TRAF3 (TNF receptor associated factor 3)
- VCAM1 (vascular cell adhesion molecule 1)
- XIAP (X-linked inhibitor of apoptosis)

Study: PMC5774508
